GO term: tau protein binding
Species: Homo sapiens
Database: Gene Ontology annotations
Description: Binding to tau protein. tau is a microtubule-associated protein, implicated in Alzheimer's disease, Down Syndrome and ALS.
Identifier: GO:0048156
Parent terms: is a cytoskeletal protein binding
Aspect: molecular function
Evidence codes: IBA biological aspect of ancestor; IDA direct assay; IEA electronic annotation; IPI physical interaction; ISS sequence or structural similarity; NAS non-traceable author statement; TAS traceable author statement

Genes annotated directly (43):
- MARK4 (microtubule affinity regulating kinase 4): enables, NAS PMID:28386764
- CREBBP (CREB binding lysine acetyltransferase): enables, TAS PMID:28386764
- HSP90AB1 (heat shock protein 90 alpha family class B member 1): enables, NAS PMID:28386764; IEA
- TAOK2 (TAO kinase 2): enables, NAS PMID:28386764
- APOE (apolipoprotein E): enables, IPI with MAPT PMID:7566652
- PPP5C (protein phosphatase 5 catalytic subunit): enables, NAS PMID:28386764
- PPP2CA (protein phosphatase 2 catalytic subunit alpha): enables, NAS PMID:28386764
- GSK3B (glycogen synthase kinase 3 beta): enables, NAS PMID:28386764
- SNCA (synuclein alpha): enables, IDA PMID:17408955; IDA PMID:21127069
- MARK1 (microtubule affinity regulating kinase 1): enables, NAS PMID:28386764
- MAP2 (microtubule associated protein 2): enables, NAS PMID:28386764
- PICALM (phosphatidylinositol binding clathrin assembly protein): enables, IPI with MAPT PMID:23589030
- TTBK1 (tau tubulin kinase 1): enables, IPI with MAPT PMID:16923168
- HSP90AA1 (heat shock protein 90 alpha family class A member 1): enables, IPI with UniProtKB:P19332 (occurs in brain; has input MAPT) PMID:19363271; IEA
- BAG2 (BAG cochaperone 2): enables, NAS PMID:28386764; IEA
- PRKAA1 (protein kinase AMP-activated catalytic subunit alpha 1): enables, NAS PMID:28386764
- DCTN1 (dynactin subunit 1): enables, NAS PMID:28386764
- MARK3 (microtubule affinity regulating kinase 3): enables, NAS PMID:28386764
- TAOK1 (TAO kinase 1): enables, NAS PMID:28386764
- TTBK2 (tau tubulin kinase 2): enables, NAS PMID:28386764
- BRSK2 (BR serine/threonine kinase 2): enables, NAS PMID:28386764
- ACTB (actin beta): enables, NAS PMID:28386764
- GSK3A (glycogen synthase kinase 3 alpha): enables, NAS PMID:28386764
- HSPA2 (heat shock protein family A (Hsp70) member 2): enables, IEA
- FYN (FYN proto-oncogene, Src family tyrosine kinase): enables, TAS (part of peptidyl-tyrosine phosphorylation) PMID:25707991; NAS PMID:28386764; ISS (occurs in oligodendrocyte; occurs in membrane raft; positively regulates glial cell projection elongation; occurs in extrinsic component of plasma membrane); IEA
- PIN1 (peptidylprolyl cis/trans isomerase, NIMA-interacting 1): enables, NAS PMID:28386764
- HDAC6 (histone deacetylase 6): enables, IDA PMID:18636984; TAS PMID:19457097; NAS PMID:28386764; IEA; 1 more
- CLU (clusterin): enables, IPI with MAPT (occurs in cytoskeleton) PMID:25051234
- MAP1A (microtubule associated protein 1A): enables, NAS PMID:28386764
- BIN1 (bridging integrator 1): enables, IPI with MAPT PMID:23399914; IPI with MAPT PMID:25051234; NAS PMID:28386764; IPI with MAPT PMID:28755476; 1 more
- ROCK2 (Rho associated coiled-coil containing protein kinase 2): enables, NAS PMID:28386764
- ROCK1 (Rho associated coiled-coil containing protein kinase 1): enables, NAS PMID:28386764
- BRSK1 (BR serine/threonine kinase 1): enables, NAS PMID:28386764
- SMAD2 (SMAD family member 2): enables, IEA; ISS PMID:24964035
- S100B (S100 calcium binding protein B): enables, ISS
- DYRK1A (dual specificity tyrosine phosphorylation regulated kinase 1A): enables, IPI with MAPT PMID:25556849; NAS PMID:28386764; ISS (occurs in brain) PMID:17906291; ISS PMID:20736167
- CDK5 (cyclin dependent kinase 5): enables, NAS PMID:28386764
- EP300 (EP300 lysine acetyltransferase): enables, NAS PMID:28386764
- STUB1 (STIP1 homology and U-box containing protein 1): enables, NAS PMID:28386764
- PPP2R2A (protein phosphatase 2 regulatory subunit Balpha): enables, IEA
- LGMN (legumain): enables, NAS PMID:28386764
- MARK2 (microtubule affinity regulating kinase 2): enables, NAS PMID:28386764; ISS PMID:24251416
- PPP2CB (protein phosphatase 2 catalytic subunit beta): enables, NAS PMID:28386764
